GO term: D-aminoacyl-tRNA deacylase activity
Species: Canis lupus familiaris
Database: Gene Ontology annotations
Description: Catalysis of the reaction: a D-aminoacyl-tRNA + H2O = a D-alpha-amino acid + a tRNA + H+.  Removal of a D-amino acid from a charged tRNA.
Identifier: GO:0051499
Parent terms: is a aminoacyl-tRNA deacylase activity
Child terms with annotated genes: D-tyrosyl-tRNA(Tyr) deacylase activity (3)
Aspect: molecular function
Evidence codes: IEA electronic annotation

Genes annotated directly (3):
- DTD2 (D-aminoacyl-tRNA deacylase 2): enables, IEA
- DTD1 (D-aminoacyl-tRNA deacylase 1): enables, IEA
- LOC119865107 (D-aminoacyl-tRNA deacylase 2-like): enables, IEA
